Organism: Caenorhabditis elegans
Source: Alliance of Genome Resources disease annotations
Evidence codes: IEA electronic annotation

Associated genes (2):
- rpl-11.2 (Large ribosomal subunit protein uL5B): implicated via orthology, IEA based on RPL11 (Hsa), Rpl11 (Mmu)
- rpl-11.1 (Large ribosomal subunit protein uL5A): implicated via orthology, IEA based on RPL11 (Hsa), Rpl11 (Mmu)

Disease: Diamond-Blackfan anemia 7
A Diamond-Blackfan anemia that has material basis in heterozygous mutation in the RPL11 gene on chromosome 1p36.11.
Identifier: DOID:0111878
Synonyms: DBA7; RPL11-related Diamond-Blackfan anemia
Parent terms: is a autosomal dominant disease; is a Diamond-Blackfan anemia
